Gene set: compound eye photoreceptor fate commitment (GO:0001752)
Species: Drosophila melanogaster
Database: FlyEnrichr library GO Biological Process 2018
Set type: genes annotated to a Gene Ontology biological process

Genes (40):
- svp (seven up)
- PTP-ER (Protein tyrosine phosphatase-ERK/Enhancer of Ras1)
- nej (nejire)
- N (Notch)
- ast (asteroid)
- hth (homothorax)
- klg (klingon)
- rin (rasputin)
- lola (longitudinals lacking)
- aop (anterior open)
- gl (glass)
- ro (rough)
- Delta (delta)
- Rala (Ras-like protein A)
- kay (kayak)
- grh (grainy head)
- sev (sevenless)
- fz (frizzled)
- ru (roughoid)
- csw (corkscrew)
- elB (elbow B)
- hry (hairy)
- stan (starry night)
- noc (no ocelli)
- pros (prospero)
- mts (microtubule star)
- scrib (scribble)
- emc (extra macrochaetae)
- bdg (bedraggled)
- ato (atonal)
- boss (bride of sevenless)
- Egfr (Epidermal growth factor receptor)
- br (broad)
- sca (scabrous)
- phyl (phyllopod)
- Hsp83 (Heat shock protein 83)
- sina (seven in absentia)
- Cbl (Cbl proto-oncogene)
- pnt (pointed)
- Jra (Jun-related antigen)
